Organism: Canis lupus familiaris
Source: Gene Ontology annotations
Aspect: biological process
Evidence codes: IEA electronic annotation

Genes annotated directly: involved in, IEA (5):
HEY2, HEYL, NOTCH1, TGFB2, TGFBR3

Further genes annotated to more specific terms (4):
- ENG (endoglin)
- SNAI1 (snail family transcriptional repressor 1)
- SMAD4 (SMAD family member 4)
- HAS2 (hyaluronan synthase 2)

GO term: cardiac epithelial to mesenchymal transition
A transition where a cardiac epithelial cell loses apical/basolateral polarity, severs intercellular adhesive junctions, degrades basement membrane components and becomes a migratory mesenchymal cell.
Identifier: GO:0060317
Synonyms: heart epithelial to mesenchymal transition
Parent terms: is a epithelial to mesenchymal transition; part of heart morphogenesis
Child terms with annotated genes: epithelial to mesenchymal transition involved in endocardial cushion formation (4); endocardial cushion to mesenchymal transition (1)
